Organism: Rattus norvegicus
Source: PTMsigDB
Category: kinase substrate sites curated by PhosphoSitePlus

Substrates and sites (6):
- Map2k1 (mitogen activated protein kinase kinase 1): S298
- Nf2 (NF2, moesin-ezrin-radixin like (MERLIN) tumor suppressor): S514
- Pak1 (p21 (RAC1) activated kinase 1): S21; T422; S198; S203; S144
- Prkd1 (protein kinase D1): S203
- Shtn1 (shootin 1): S101; S249
- Syn1 (synapsin I): S9; S603

Kinase: PAK1/Pak1
